Organism: Rattus norvegicus
Source: Gene Ontology annotations
Aspect: biological process
Evidence codes: IBA biological aspect of ancestor; IDA direct assay; IEA electronic annotation; IMP mutant phenotype; ISO sequence orthology; ISS sequence or structural similarity

Genes annotated directly (12):
- Nampt (nicotinamide phosphoribosyltransferase): involved in, IMP PMID:26601421
- Mir223 (microRNA 223): involved in, IDA PMID:29608885
- Bmf (Bcl2 modifying factor): involved in, IBA; ISO
- Golga2 (golgin A2): acts upstream of, ISO
- Rraga (Ras-related GTP binding A): involved in, ISS; IBA; ISO
- Nupr1 (nuclear protein 1, transcriptional regulator): involved in, IMP PMID:20181828; ISS; IEA
- Gata4 (GATA binding protein 4): involved in, IMP PMID:19901028
- Slc7a5 (solute carrier family 7 member 5): involved in, IMP PMID:25049270
- Erfe (erythroferrone): involved in, ISS; IEA; ISO
- Lep (leptin): involved in, ISS; IEA; ISO
- Dap (death-associated protein): involved in, IBA; IEA; ISO
- Mtor (mechanistic target of rapamycin kinase): involved in, IMP PMID:24725502; ISS; IEA; ISO

Genes annotated directly: involved in, ISO (16):
- Mtmr9 (myotubularin related protein 9)
- Kdm4a (lysine demethylase 4A)
- Mcl1 (MCL1 apoptosis regulator, BCL2 family member)
- Vhl (von Hippel-Lindau tumor suppressor)
- Ptpn22 (protein tyrosine phosphatase, non-receptor type 22)
- Washc1 (WASH complex subunit 1)
- Akt1 (AKT serine/threonine kinase 1)
- Stk38l (serine/threonine kinase 38 like)
- Trem2 (triggering receptor expressed on myeloid cells 2)
- Foxk2 (forkhead box K2)
- Ep300 (EP300 lysine acetyltransferase)
- Eif4g2 (eukaryotic translation initiation factor 4, gamma 2)
- Eif4g1 (eukaryotic translation initiation factor 4 gamma 1)
- Zkscan3 (zinc finger with KRAB and SCAN domains 3)
- Rubcn
- Tbc1d14 (TBC1 domain family, member 14)

Genes annotated directly: involved in, ISS; ISO (6):
Bcl2, Cptp, Klhl22, Lepr, Sirt2, Wnk1

Genes annotated directly: acts upstream of or within, ISO (6):
Adra1a, Becn1, Herc1, Il3, Ptk2, Rnf5

Genes annotated directly: involved in, IBA (7):
- Tpt1 (tumor protein, translationally-controlled 1)
- Tpt1l2 (tumor protein, translationally-controlled 1 like 2)
- Rragb (Ras-related GTP binding B)
- Tpt1l1 (tumor protein, translationally-controlled 1 like 1)
- Tpt1l3 (tumor protein, translationally-controlled 1 like 3)
- Rragd (Ras-related GTP binding D)
- Dapl1 (death associated protein-like 1)

Genes annotated directly: involved in, IEA; ISO (7):
- Foxk1 (forkhead box K1)
- Il10 (interleukin 10)
- Il10ra (interleukin 10 receptor subunit alpha)
- Rptor (regulatory associated protein of MTOR, complex 1)
- Stat3 (signal transducer and activator of transcription 3)
- Trim25 (tripartite motif-containing 25)
- Trim27 (tripartite motif-containing 27)

Shown not to apply (2):
- Eif4e (eukaryotic translation initiation factor 4E): involved in, ISO
- Eif4g3 (eukaryotic translation initiation factor 4 gamma, 3): involved in, ISO

Further genes annotated to more specific terms (35):
- Scfd1 (sec1 family domain containing 1)
- Pink1 (PTEN induced kinase 1)
- Hdac6 (histone deacetylase 6)
- Tigar (TP53 induced glycolysis regulatory phosphatase)
- Ctsa (cathepsin A)
- Phf23 (PHD finger protein 23)
- Snrnp70 (small nuclear ribonucleoprotein U1 subunit 70)
- Lrrk2 (leucine-rich repeat kinase 2)
- Snca (synuclein alpha)
- Fbxl4 (F-box and leucine-rich repeat protein 4)
- Fez2 (fasciculation and elongation protein zeta 2)
- Sec22b (SEC22 homolog B, vesicle trafficking protein)
- Usp30 (ubiquitin specific peptidase 30)
- Fez1 (fasciculation and elongation protein zeta 1)
- Rnf41 (ring finger protein 41)
- Pptc7 (protein phosphatase targeting COQ7)
- Smcr8 (SMCR8-C9orf72 complex subunit)
- Mtm1 (myotubularin 1)
- Usp36 (ubiquitin specific peptidase 36)
- Tp53 (tumor protein p53)
- Ubqln4 (ubiquilin 4)
- Lypla1 (lysophospholipase 1)
- Htra2 (HtrA serine peptidase 2)
- Poldip2 (DNA polymerase delta interacting protein 2)
- Hmox1 (heme oxygenase 1)
- Tsc2 (TSC complex subunit 2)
- Npc1 (NPC intracellular cholesterol transporter 1)
- Vps13c (vacuolar protein sorting 13 homolog C)
- Tmem39a (transmembrane protein 39a)
- Egfr (epidermal growth factor receptor)
- Tsc1 (TSC complex subunit 1)
- Qsox1 (quiescin sulfhydryl oxidase 1)
- Tspo (translocator protein)
- Clec16a (C-type lectin domain containing 16A)
- Ehmt2 (euchromatic histone lysine methyltransferase 2)

GO term: negative regulation of autophagy
Any process that stops, prevents, or reduces the frequency, rate or extent of autophagy. Autophagy is the process in which cells digest parts of their own cytoplasm.
Identifier: GO:0010507
Parent terms: is a negative regulation of catabolic process; is a regulation of autophagy
Regulates: negatively regulates autophagy
Child terms with annotated genes: negative regulation of macroautophagy (36); negative regulation of autophagy of mitochondrion (11); negative regulation of chaperone-mediated autophagy (3)
